# phosphatidylinositol-4-phosphate phosphatase activity

Organism: Dictyostelium discoideum
Source: Gene Ontology annotations
Aspect: molecular function
Evidence codes: IBA biological aspect of ancestor; IEA electronic annotation; ISS sequence or structural similarity

Catalysis of the reaction: a 1,2-diacyl-sn-glycero-3-phospho-(1D-myo-inositol 4-phosphate) + H2O = a 1,2-diacyl-sn-glycero-3-phospho-(1D-myo-inositol) + phosphate.

Genes annotated directly (3):
- DDB_G0274537 (hypothetical protein): enables, IBA
- DDB_G0290653 (hypothetical protein): enables, IBA
- sac1 (hypothetical protein): enables, ISS; IBA; IEA

Identifier: GO:0043812
Synonyms: phosphatidylinositol 4-phosphate phosphatase activity
Parent terms: is a phosphatidylinositol phosphate 4-phosphatase activity; is a phosphatidylinositol monophosphate phosphatase activity
